Organism: Mus musculus
Source: miEAA, miRTarBase mature

microRNAs (6):
mmu-miR-129-5p mmu-miR-1a-3p mmu-miR-206-3p mmu-miR-24-3p mmu-miR-34b-5p mmu-miR-488-3p

microRNA set: Clcn3
